Gene list: Receptor-type tyrosine-protein phosphatases
Species: Homo sapiens
Database: Harmonizome dataset Reactome Pathways 2024
Link: https://reactome.org/PathwayBrowser/#/R-HSA-388844
Set type: pathway
Association: protein-pathway associations from curated pathways
Measurement: association by literature curation

Genes (20):
IL1RAP, IL1RAPL1, IL1RAPL2, LRRC4B, NTRK3, PPFIA1, PPFIA2, PPFIA3, PPFIA4, PPFIBP1, PPFIBP2, PTPRD, PTPRF, PTPRS, SLITRK1, SLITRK2, SLITRK3, SLITRK4, SLITRK5, SLITRK6
